# response to singlet oxygen

Organism: Rattus norvegicus
Source: Gene Ontology annotations
Aspect: biological process
Evidence codes: IDA direct assay

Any process that results in a change in state or activity of a cell or an organism (in terms of movement, secretion, enzyme production, gene expression, etc.) as a result of a singlet oxygen stimulus. Singlet oxygen is a dioxygen (O2) molecule in which two 2p electrons have similar spin. Singlet oxygen is more highly reactive than the form in which these electrons are of opposite spin, and it is produced in mutant chloroplasts lacking carotenoids and by leukocytes during metabolic burst.

Genes annotated directly (1):
- Fyn (FYN proto-oncogene, Src family tyrosine kinase): involved in, IDA (occurs in cardiac muscle cell) PMID:27525436

Identifier: GO:0000304
Parent terms: is a response to reactive oxygen species
